Organism: Gallus gallus
Source: Gene Ontology annotations
Aspect: molecular function
Evidence codes: IEA electronic annotation

Genes annotated directly (1):
- CYP26A1 (cytochrome P450 family 26 subfamily A member 1): enables, IEA

GO term: all-trans retinoic acid 4-hydrolase activity
Catalysis of the reaction: all-trans-retinoate + O2 + reduced [NADPH--hemoprotein reductase] = all-trans-(4S)-hydroxyretinoate + H+ + H2O + oxidized [NADPH--hemoprotein reductase].
Identifier: GO:0062182
Parent terms: is a retinoic acid 4-hydroxylase activity
